# cholesterol transport (GO:0030301)

Organism: Danio rerio
Source: FishEnrichr library GO Biological Process 2018
Set type: genes annotated to a Gene Ontology biological process

Genes (23):
apoa1a, abcg4b, apoa4a, abcd1, abcg2d, apoea, abcg5, stard3, apoa1b, anxa2b, apoa4b, apoba, apoeb, cav1, abcg4a, zgc:162608, abcg2c, sar1b, abcg1, abcg8, abcg2a, npc1, si:dkey-7f3
